Transcription factor: ZNF326 (zinc finger protein 326)
Species: Homo sapiens
Database: TransmiR v3, ChIP-seq

Level 1: binding at a predicted promoter (4):
hsa-mir-12136, hsa-mir-3133, hsa-mir-4793, hsa-mir-7-3

Level 2: binding at a promoter supported by high-throughput data (2):
- hsa-mir-3132
- hsa-mir-4485
